Gene list: LINC01134
Species: Homo sapiens
Database: Enrichr library lncHUB lncRNA Co-Expression
Set type: genes whose expression correlates most with the named gene across public RNA-seq samples
Resource: https://amp.pharm.mssm.edu/lnchub/

Genes (100):
ACSL5, ADAP1, AHCY, ANKRD40CL, ANKS4B, ANO9, ARSL, ASCL2, ASL, BAIAP2L2, C12orf43, CALML4, CAPN10, CAPN15, CASP6, CCL15, CDH17, CDX1, CDX2, CLRN3, COX19, DFFB, DGAT1, DGKQ, DNPEP,
DUS1L, EFNA2, ENGASE, ENTPD6, EPS8L3, FBXL6, FGFR4, FOXA2, FOXA3, FUT5, GHRH, GJB1, GPR35, GUCY2C, HDHD3, HKDC1, HNF1A, HNF4A, IFRD2, IL22RA1, KRTAP5-1, LHFPL5, LLGL2, MCRIP2, MGAT4B,
MISP, MNX1, MOGAT3, MPST, MTRF1, MUC13, MYO7B, NCLN, NEK3, NHEJ1, NOXO1, NR1I2, NUDT13, PCYT2, PDSS1, PPP1R14D, PRAP1, PRELID1, PRELID2, R3HDML, RAB5IF, RNF43, SCLY, SEMA4G, SFT2D3,
SFXN4, SLC17A9, SLC25A10, SLC26A6, SLC35D2, SLC67A1, SLC67A1-AS, SLC67A2, SPIRE2, SPMIP10, TMEM150B, TMEM177, TMEM45B, TMEM63A, TPRN, TRABD2A, TRIM15, TST, TTC38, UBE2F-SCLY, VIL1, ZDHHC6, ZNF511, ZNF511-PRAP1, ZNF69
